Cryptosporidiosis
Homo sapiens, Enrichr library Rare Diseases GeneRIF Gene Lists

Set type: genes associated with a disease
Resource: https://www.ncbi.nlm.nih.gov/gene/about-generif

Genes (28):
FGD4, CDC42, HLA-DQB1, CD4, MIR503, IL15, TLR4, IFNG, HLA-DRB1, CISH, MAP3K14, MIRLET7A1, WASL, ICOSLG, MIR221, CX3CL1, HLA-B, MBL2, CCR5, ICAM1, ITGA2, CCR2, MIR98, MIR424, KLRK1,
PTPN11, NFKB1, TAC1
